Curated Gene Ontology annotations of one organism
Evidence codes: IDA direct assay; ISS sequence or structural similarity

11-cis retinal binding (molecular function, GO:0005502)
- RHO (Rhodopsin): enables, ISS

G protein-coupled photoreceptor activity (molecular function, GO:0008020)
- bi-uv (G-protein coupled receptors family 1 profile domain-containing protein): enables, IDA PMID:22066464
- RHO: enables, ISS

antigen binding (molecular function, GO:0003823)
- C3 (Complement C3): enables, ISS

fructose-bisphosphate aldolase activity (molecular function, GO:0004332)
- P53445 (Fructose-bisphosphate aldolase, muscle type): enables, ISS
- P53446 (Fructose-bisphosphate aldolase, non-muscle type): enables, ISS

G protein-coupled opsin signaling pathway (biological process, GO:0016056)
- RHO: involved in, ISS

absorption of visible light (biological process, GO:0016038)
- RHO: involved in, ISS

complement activation, GZMK pathway (biological process, GO:0160257)
- C3: involved in, ISS

complement activation, alternative pathway (biological process, GO:0006957)
- C3: involved in, ISS

complement activation, classical pathway (biological process, GO:0006958)
- C3: involved in, ISS

complement activation, lectin pathway (biological process, GO:0001867)
- C3: involved in, ISS

mesenchyme migration (biological process, GO:0090131)
- LjMA2 (Muscle actin): involved in, ISS

opsonization (biological process, GO:0008228)
- C3: involved in, ISS

phototransduction, visible light (biological process, GO:0007603)
- bi-uv: involved in, IDA PMID:22066464

positive regulation of gene expression (biological process, GO:0010628)
- LjMA2: involved in, ISS (has input UniProtKB:E1C3A6)

transducin-mediated opsin signaling pathway (biological process, GO:0141190)
- RHO: involved in, ISS

cell body (cellular component, GO:0044297)
- LjMA2: located in, ISS (part of mesenchymal stem cell)

cell surface (cellular component, GO:0009986)
- C3: located in, ISS

classical-complement-pathway C3/C5 convertase complex (cellular component, GO:0005601)
- C3: part of, ISS

cytoplasm (cellular component, GO:0005737)
- LjMA2: located in, ISS (part of mesenchymal stem cell)

cytoskeleton (cellular component, GO:0005856)
- LjCA1 (Cytoplasmic actin): located in, ISS

dense body (cellular component, GO:0097433)
- LjCA1: located in, ISS

extracellular region (cellular component, GO:0005576)
- C3: located in, ISS

filopodium (cellular component, GO:0030175)
- LjMA2: located in, ISS (part of mesenchymal stem cell)

focal adhesion (cellular component, GO:0005925)
- LjCA1: located in, ISS

lamellipodium (cellular component, GO:0030027)
- LjMA2: located in, ISS (part of mesenchymal stem cell)

membrane (cellular component, GO:0016020)
- RHO: located in, ISS

photoreceptor disc membrane (cellular component, GO:0097381)
- RHO: located in, ISS

plasma membrane (cellular component, GO:0005886)
- bi-uv: located in, IDA PMID:22066464
- LjCA1: located in, ISS
- RHO: located in, ISS

symbiont cell surface (cellular component, GO:0106139)
- C3: is active in, ISS

Organism: Lethenteron camtschaticum
